Levomethadyl Acetate Action Action Pathway
Mus musculus, SMPDB, Enrichment Map gene sets

Identifier: SMP0000677
Note: members projected from human orthologs

Genes (25):
Adra1a, Atp1a1, Atp1a2, Atp1a3, Atp1b1, Atp1b2, Atp1b3, Cacna1a, Cacna2d2, Cacnb1, Chrna4, Chrnb2, Drd1, Grin1, Grin2a, Htr1a, Kcnd2, Oprm1, Pcsk2, Pomc, Scn10a, Scn1b, Slc6a2, Slc6a3, Slc6a4
